# ubiquitin-dependent protein catabolic process via the multivesicular body sorting pathway

Organism: Danio rerio
Source: Gene Ontology annotations
Aspect: biological process
Evidence codes: IBA biological aspect of ancestor; IEA electronic annotation

The chemical reactions and pathways resulting in the breakdown of a protein or peptide covalently tagged with ubiquitin, via the multivesicular body (MVB) sorting pathway; ubiquitin-tagged proteins are sorted into MVBs, and delivered to a lysosome/vacuole for degradation.

Genes annotated directly (5):
- ubap1 (ubiquitin associated protein 1): involved in, IEA; IBA
- ubap1la (ubiquitin associated protein 1-like a): involved in, IEA; IBA
- ubap1lb (ubiquitin associated protein 1-like b): involved in, IEA
- vps37ba (VPS37B subunit of ESCRT-I a): involved in, IBA
- vps37d (VPS37D subunit of ESCRT-I): involved in, IBA

Further genes annotated to more specific terms (5):
- vps25 (vacuolar protein sorting 25 homolog)
- snf8 (SNF8 subunit of ESCRT-II)
- ptpn23b (protein tyrosine phosphatase, non-receptor type 23, b)
- vps36 (vacuolar protein sorting 36 homolog)
- ptpn23a (protein tyrosine phosphatase, non-receptor type 23, a)

Identifier: GO:0043162
Synonyms: ubiquitin-dependent protein breakdown via the multivesicular body pathway; ubiquitin-dependent protein catabolic process via the MVB pathway; ubiquitin-dependent protein catabolism via the MVB pathway; ubiquitin-dependent protein degradation via the multivesicular body pathway
Parent terms: is a ubiquitin-dependent protein catabolic process
Child terms with annotated genes: protein transport to vacuole involved in ubiquitin-dependent protein catabolic process via the multivesicular body sorting pathway (5)
